HD/PDEase domain
Homo sapiens, Harmonizome dataset InterPro Predicted Protein Domain Annotations

Link: https://www.ebi.ac.uk/interpro/entry/IPR003607
Set type: protein domain
Association: protein-protein domain associations by sequence similarity to domain signatures
Measurement: association by computational motif search

Genes (24):
- HDDC2 (HD domain containing 2)
- HDDC3 (HD domain containing 3)
- PDE10A (phosphodiesterase 10A)
- PDE11A (phosphodiesterase 11A)
- PDE1A (phosphodiesterase 1A)
- PDE1B (phosphodiesterase 1B)
- PDE1C (phosphodiesterase 1C)
- PDE2A (phosphodiesterase 2A)
- PDE3A (phosphodiesterase 3A)
- PDE3B (phosphodiesterase 3B)
- PDE4A (phosphodiesterase 4A)
- PDE4B (phosphodiesterase 4B)
- PDE4C (phosphodiesterase 4C)
- PDE4D (phosphodiesterase 4D)
- PDE5A (phosphodiesterase 5A)
- PDE6A (phosphodiesterase 6A)
- PDE6B (phosphodiesterase 6B)
- PDE6C (phosphodiesterase 6C)
- PDE7A (phosphodiesterase 7A)
- PDE7B (phosphodiesterase 7B)
- PDE8A (phosphodiesterase 8A)
- PDE8B (phosphodiesterase 8B)
- PDE9A (phosphodiesterase 9A)
- SAMHD1 (SAM and HD domain containing deoxynucleoside triphosphate triphosphohydrolase 1)
